Disease: Norman-Roberts syndrome
Species: Homo sapiens
Database: Rat Genome Database disease ontology annotations
Description: A lissencephaly that has material basis in homozygous mutation in the gene encoding reelin (RELN) on chromosome 7q22.
Identifier: DOID:0060902
Synonyms: LIS2; lissencephaly 2; lissencephaly 2 (Norman-Roberts type); lissencephaly syndrome, Norman-Roberts type; Norman-Roberts lissencephaly syndrome
Parent terms: is a lissencephaly; is a autosomal recessive disease; is a syndrome
Evidence codes: EXP inferred from experiment; IAGP association of genotype and phenotype; ISO sequence orthology

Genes annotated directly (2):
- RELN (reelin): EXP from CTD; IAGP from ClinVar; IAGP from OMIM; 11 more
- SLC26A5-AS1 (SLC26A5 antisense RNA 1): IAGP from ClinVar PMID:28492532
